# thiosulfate transmembrane transporter activity

Organism: Drosophila melanogaster
Source: Gene Ontology annotations
Aspect: molecular function
Evidence codes: IBA biological aspect of ancestor; IDA direct assay

Enables the transfer of thiosulfate ions, HS2O3(1-), from one side of a membrane to the other.

Genes annotated directly (2):
- Dic1 (Dicarboxylate carrier 1): enables, IDA PMID:21130726; IBA
- Dic3 (Dicarboxylate carrier 3): enables, IDA PMID:21130726; IBA

Genes annotated directly: enables, IBA (4):
- CG16736 (uncharacterized protein)
- CG6893 (uncharacterized protein)
- Dic2 (Dicarboxylate carrier 2)
- Dic4 (Dicarboxylate carrier 4)

Identifier: GO:0015117
Synonyms: thiosulphate transporter activity
Parent terms: is a sulfur compound transmembrane transporter activity
